Structure: median sulcus
Species: Mus musculus
Database: Alliance of Genome Resources curated wild-type expression
Identifier: EMAPA:36268
Parent terms: part of pons
Aspect: anatomical structure

Genes expressed here (1):
- Manf (mesencephalic astrocyte-derived neurotrophic factor): (TS22, immunohistochemistry) PMID:18718866
